Organism: Homo sapiens
Source: miEAA, GO Annotations indirect mature

microRNAs (19):
hsa-miR-302a-3p, hsa-miR-519d-3p, hsa-miR-33a-3p, hsa-miR-128-3p, hsa-miR-106b-5p, hsa-miR-27a-3p, hsa-miR-33b-3p, hsa-miR-26b-5p, hsa-miR-33b-5p, hsa-miR-20b-5p, hsa-miR-27b-3p, hsa-miR-20a-5p, hsa-miR-26a-5p, hsa-miR-33a-5p, hsa-miR-19a-3p, hsa-miR-93-5p, hsa-miR-148a-5p, hsa-miR-17-5p, hsa-miR-613

microRNA set: signal release (GO:0023061)
